Organism: Homo sapiens
Source: GTRD 20.06 (part 6 of 12)
Method: at least one ChIP-seq meta-cluster of the factor in the promoter, -1000 to +100 bp from the transcription start site

Bound genes, continued:
KLF15, ENSG00000279771, ABCG4, TEX48, NFKBIE, FBXW2, LY6D, AC009305.1, ENSA, SP100, AC010485.1, ENSG00000278963, NOM1, MIR3913-2, LINC02285, ENSG00000237126, CHTOP, AP3S2, NUP153, HNRNPC, CYP39A1, D2HGDH, ENSG00000273908, MFSD12, AC106799.1,
GATA1, PPP3R1, PPP1R13B-DT, MIR6767, AC022150.1, ENSG00000276609, PTAR1, ZNF763, FAM169A, PBRM1, ENSG00000229436, WDR5B, CLDND2, ENSG00000256209, ADIPOR1, CNPPD1, ENSG00000227790, TSBP1, ENSG00000280357, PSMC5, LOC101928188, BRD9, ZNF619, ZKSCAN3, TOMM40,
PSMD13, ZC2HC1C, ENSG00000282842, EFNA4-EFNA3, MTCL1, PRRT1B, PTGER2, ENSG00000255900, ZNF567, PCYT1B, HOXD9, ENSG00000244560, AL389889.1, ITFG2, ABLIM1, AC015722.1, MCCC2, TKTL1, AL157938.2, CATSPERG, ENSG00000119660, HOXB4, PAK3, ENSG00000254065, HPGD,
ENSG00000258924, KRTAP19-4, MIR574, SUGT1-DT, ENSG00000262471, ZNF560, CNPY2, ENSG00000232903, ENSG00000233454, RNU6-792P, KLHL21, ZCCHC12, PPME1, LOC101929270, AC068295.1, TMPRSS11A, PEMT, RNU2-32P, SOX9-AS1, STX8, LIX1, LSP1, ENSG00000265897, PSMD2, ENSG00000231072,
ANKRD42-DT, B3GALT4, ENSG00000248715, AC092567.1, CAB39P1, HOXC13-AS, AC127496.4, RANBP10, POLE4P1, ACSL3, LINC00917, ENSG00000266256, ZNF76, PRSS51, ENSG00000272969, CDK3, ENSG00000254275, RPL8, ENSG00000225742, AC020891.2, PNKP, KRTAP12-2, C5orf58, NOL10, MIR6821,
BSN, AL359636.2, AGPAT4-IT1, WDR81, PROS1, HOXB9, EXOSC7, MGAT3, AC104640.1, AIFM1, AL118556.1, SORBS3, ENSG00000213331, SNORD18B, ZNF835, TAB3, ENSG00000243243, NRARP, AC009407.1, CCDC172, VPS16, AC000041.2, MIR3928, FBXO36, PPP1R3G,
AC007786.2, LINC01409, AMOT, CHP1, BCDIN3D, ZNF445, ENSG00000280016, MIR5087, RNU6-982P, CD151, ENSG00000218261, MARCHF9, PDLIM1P2, ATAD2, MIR3646, MICAL3, OLA1, ENSG00000226389, TDRD15, SOX8, SYT9, SEC61A1, GSKIP, ENSG00000227236, EEIG2,
TULP3, LRRC56, MYO7A, FOXN3P1, ATF4, ENSG00000231294, AKAP5, AC073429.2, AC074138.1, CELSR2, AP000777.1, CEP95, MIR6762, MFSD2A, KCNE4, BANP, MDM4, MET, EZH1, AL021391.1, ADAM2, TMEM183AP5, ENSG00000276690, NUDT19P4, RGS5,
KIF22, SEC24C, LOC441179, TTLL7, ENSG00000275144, EIF4A1P12, AC073283.2, AC006042.4, AC090692.1, LRRC26, AL139130.1, SNHG4, AHI1, SMIM7, AP002856.3, DAP, ENSG00000244245, ST14, SLC71A2, ENSG00000255933, MGST1, RNU6-845P, LINC02691, AL022313.2, LINC01108,
PARP9, MIR4276, AC026369.2, TRAIP, MIA2-AS1, FAM161A, NREP, PTEN, KIF7, TRAF3IP2, ENSG00000244879, ZSCAN5A-AS1, TRAJ24, ENSG00000253549, AMDHD1, AQP2, WDR3, MIR103B2, ZNF561, HLA-DPA1, RN7SL663P, POLG2, ISOC1, GLUL, TPO,
ENSG00000179342, AL161431.1, SHOC1, VPS4B, TEX22, AUH, RN7SL745P, IARS2, NOL6, ABCA15P, ARMC7, WNT9B, KRT15, AC007250.1, ENSG00000279063, STX16-NPEPL1, SDR42E1, MKLN1-AS, ENSG00000270614, ENSG00000231504, PRSS3, ZNF747, ENSG00000280890, LRRC37A7P, ENSG00000283356,
AL035404.2, ZNF92, NRBF2, ENSG00000236408, ENSG00000217372, LOC100288637, IZUMO4, MRPS33, TUBB2B, MYCNUT, LINC02432, SAFB2, RPL26P2, ARRB2, RGL1, ENSG00000236834, ISL2, NR3C1, B2M, FAT4, CAPN11, SLC2A14, MSH2, REEP1, ST13,
ENSG00000176183, SPATA33, RNASE3, AQP11, CLDND1, AC012508.2, SLCO4A1-AS1, ENSG00000260649, RPS5P5, ENSG00000227036, ZNF773, AC011284.1, AP005205.1, RPS16, LRRC49, BEND5, BMP2K, EIF4A1, ENSG00000235166, SRD5A3-AS1, TRAJ8, WTIP, UPP1, SDHAP3, CTCFL,
RNF144A, DKC1, AC007036.3, BTBD17, RAB9B, AC079352.1, ENSG00000267852, YPEL3-DT, ADGRE5, SENP6, ENSG00000234925, STK26, EIF3F, RPL5, ZDHHC12, RNA5SP128, ENSG00000277112, MTMR6, TREM2, SNHG21, TMEM213, ATP5IF1, CILP, STX5-DT, EGFLAM-AS5,
FAM120C, HOXA-AS3, GLS, RAB42, SPAG6, TRIM7, REEP6, AC009686.2, TMEM205, AL121906.2, GPX7, LINC01818, APOBEC3B, ARLNC1, KRTAP10-10, EPM2A-DT, AL513321.2, RIDA, CCDC194, TRBC2, LINC02741, THAP3, USP53, RNU6-40P, UGT3A1,
RNVU1-17, LAG3, ENSG00000269095, ZNF75D, GBP3, RNU6ATAC9P, ENSG00000271063, EEF2, ENSG00000283186, ZNF107, LINC01829, TMEM256, METTL24, SUCLA2-AS1, ENSG00000233870, LOC105375977, DNAJC15, ZNF784, MZF1, UBE2D4, ENSG00000227416, CARD14, RIOK3, GAS6, ENSG00000268070,
IRX4, AL365181.4, ENSG00000182347, ENSG00000283064, LOC124902847, ENSG00000231588, MRPL18, OTUD1, BLMH, AC239803.1, RNU6-945P, JKAMP, PPP1R42, LINC00261, LOC100420127, PDE4D, ACTN2, TRABD2B, PGAM1P1, KTI12, ENSG00000239569, EFNB1, SORBS1, GNG12, ADAM24P,
ENSG00000262099, LRATD2, SNORD118, SCUBE3, AC090630.1, SNORD55, ENSG00000282034, NOP14, ENSG00000253840, ETNK1, FLNB, ENSG00000255136, ENSG00000267088, AC138932.5, COASY, ENSG00000261487, ENSG00000064489, GAD1, ENSG00000271071, NCAPH2, ENSG00000197912, TMEM231, AC103855.3, PGBD4, CTBP1,
ENSG00000232793, ZER1, ENSG00000276386, AL050343.3, TOP1, CDC25A, ENSG00000233383, FASTKD4, PURG, TWF2, LOC124904114, FAUP3, MORC2-AS1, EBP, TBL1Y, RNU6-1257P, CFAP157, SPOP, LCE3A, HMGN3, ATP5F1E, AC012442.2, IFT172, PYCR2, PYROXD1,
B3GNT9, ENSG00000262561, RNVU1-27, RNU6-453P, AL133342.1, SEC63, ENG, ENSG00000254192, ENSG00000244559, PIGUP1, DAPK2, ZNF684, RPL7P4, THY1, PRR5-ARHGAP8, MGST2, LINC02870, AL008628.1, RNU6-545P, LALBA, DDIAS, PSMA2, ENSG00000276627, AC044849.1, KDM3B,
ENSG00000196605, ADHFE1, ZBTB9, PRRG1, STARD9, AC006946.3, KIF23, ENSG00000256810, GH2, ADAMTSL1, AL162400.1, MSANTD3, LINC03014, ENSG00000234663, MARK2P12, ZNF44, ENDOD1, SPOCK1, CUL7, ST6GAL1, GCLC, SLC6A15, WDR18, ENSG00000226038, HMBOX1,
SEPTIN4-AS1, LRRK1, RPS3AP26, SPINK4, ARL8A, RN7SL309P, RNU7-103P, MAP3K8, ENSG00000253606, TRIM4, ENSG00000276958, RNF128, ENSG00000254305, SNORD107, AIP, CELF5, TMPRSS12, AC018680.1, TCN2, HAR1B, PCCA, MIR3182, SELENOM, ENSG00000270532, EFEMP1,
AC008250.2, FBXO47, FHL3, CIAO2B, ZDHHC24, WLS, UNC5B, FOXN3-AS1, PIEZO2, VPS18, ENSG00000174495, ENSG00000271666, LRRC4B, FAHD2B, ACAP1, LOC107985101, ENSG00000228045, ENSG00000167774, SEC31B, RNU6-514P, ENSG00000235159, ENSG00000242759, LONRF1, LINC02145, AC083809.1,
RBM4, NSUN7, NHLRC3, PAPSS2, RNU7-129P, LOC124905271, RPL9P30, ISG15, DHDDS, DGCR8, LINC02932, PROX2, AJ003147.1, KANK1, CYP17A1-AS1, UBXN1, AP003900.1, HIST2H2AA4, ENSG00000280181, AL031710.2, ENSG00000270706, TATDN2, TIMM13, ENSG00000237876, BCAP29,
AC000067.1, ECE2, CCDC18, TIMM17B, PANK1-AS1, ESF1, LINC01264, APEX2, FOXO1B, IPPK, ZC3H10, PCLAF, ENSG00000283411, RN7SL18P, FOXJ1, PHETA2, CPEB2-DT, ENSG00000236615, RUSC2, DSTNP2, LOC124904154, AP002768.1, SLC39A12-AS1, FOXM1, MORF4L1P4,
ANKRD63, ENSG00000265060, LGALS8, PPM1F, ENSG00000254555, RERE, ENSG00000229511, RPS7P3, ENSG00000275372, POLE2, ENSG00000231240, SYT6, SLC19A1, MIR3944, RNA5S13, XTBD1, LGALS7, LOC283038, SETX, RPL31P21, LOC105373346, MYCBP, ENSG00000176933, TRIM11, AC073912.1,
RNU6-565P, FXR2, LINC02679, ENSG00000273812, ENSG00000267166, SLC31A1, AL390066.1, MIR153-1, CEP170, SELENOW, ALDH9A1, TRAJ9, ENSG00000263219, PISD, ECI1, ENSG00000267048, RAPH1, PRAMEF17, AC091053.1, OTULINL, SPATA2L, DNAJC24, LDHC, LILRP2, EPHA4,
MIR1285-2, WDR83, EPHA2, ABT1, FLVCR1-DT, ZNF222, FIGLA, ENSG00000239831, RN7SL258P, ENSG00000268163, ALLC, MPIG6B, SPN, RERG-AS1, ENSG00000257624, ZNF696, ENSG00000256311, LINC02472, MAD2L2, ZNF32, RNU6-1163P, AL133520.1, CSF2RB, SLC30A4, ENSG00000279362,
ENSG00000229161, ENSG00000229101, AC011595.2, DPH1, ENSG00000221571, DAAM1, FAM76A, LINC03063, HDAC5, CALCOCO2, RN7SL525P, C19orf25, GHDC, MSH5-SAPCD1, FGF14-AS2, RPL26, CDNF, SLC26A3, AC008555.3, BEND4, CDON, TPH2, AC073257.2, TIAM2, ARHGAP21,
ENSG00000227078, MYCL-AS1, ENSG00000259924, ZNF823, AC093702.1, AQP10, TMEM203, RN7SL451P, ENSG00000237540, RNA5SP31, RPS12P17, AC068385.1, DCUN1D4, MAPK10, STEEP1, LINC01273, JADE3, TRIP12, STAT3, MIR4475, UBE2D1, ENSG00000279459, C11orf91, TNFRSF14, ENSG00000236136,
SPAG8, GPBP1, NR5A2, AC009086.2, OSR1, MPDU1-AS1, TASOR, ENSG00000261575, ENSG00000272546, AC010680.3, TBPL1, FOXB2, AC092155.1, MEF2C-AS2, AP001437.1, KDR, PLP1, ENSG00000241146, SPATA12, ENSG00000233437, PRDM4, ENSG00000215380, SNCA, ENSG00000237653, ENSG00000230865,
AC010536.3, OLR1, AL357054.3, COL6A2, ZCCHC14, FOXP1, HSP90B3P, TBC1D9B, F8, OR7E148P, ENSG00000248336, FBXW8, RNU4ATAC4P, NAP1L3, PLS3, LCN6, ACKR3, TRIM60P14, LARP7P4, RETREG1-AS1, JMJD1C, TET1, LRRC43, RNU6-110P, CAPS2,
ABCA13, SLFN12, ENSG00000236105, ENSG00000242444, ZNF48, AC016027.1, EIF4G3, SNORD2, BLZF1, QRICH2, CDH10, ENSG00000246283, RIOX1, NUDT22, BOC, ZNF396, ENSG00000217314, DAND5, MAGIX, ENSG00000276586, AC117490.2, LOC101930028, AHCYL2, XAF1, ENSG00000226411,
PPP4R2, TBC1D17, RNA5SP158, MUS81, RNU6-307P, EVPLL, ENSG00000231584, LOC442497, AC008280.3, AC110058.1, RCOR3, IGDCC3, SLC46A1, NOS1AP, OPRD1, ERVK3-1, ENSG00000196295, SLC6A19, UBE2M, AL731555.1, ENSG00000245322, TRGV1, ENSG00000225194, 7SK, ENSG00000253669,
SEMA4F, AC034198.2, TOGARAM2, ENSG00000251445, ENSG00000272865, AL049536.1, RNU6-1305P, RN7SL653P, AP000547.3, SLC39A1, CAB39, PGLYRP4, MIR4486, ENSG00000225806, ZCCHC24, ENSG00000271014, FHL2, SP110, RNU6-664P, SNORD61, ENSG00000230121, NBR2, ODAM, IBTK, NALF2,
KLHL3, PARP14, SPRR4, ENSG00000229989, DLGAP2, HEYL, RAE1, SERPINF1, LINC01433, NFKB1, UBE2E1, CCDC87, PAX5, ENSG00000238018, AC132872.2, GJB3, CRISP2, RNU11-3P, DNAJC4, ZNF184, RAB33B-AS1, SNORA7A, PTPRD-AS1, CCDC39-AS1, ENSG00000236698,
AC018731.1, AL359881.3, TTC27, EEPD1, ENSG00000281641, MCL1, RPL19, SNHG26, ENSG00000257411, TTLL11, AL357033.1, MED26, IGLVI-42, EIF4G1, SRP72, MYO19, AC106028.2, ERICH6-AS1, SAP30BP-AS1, ENSG00000275115, SLC30A2, CCDC106, FBXO42, DUOXA1, SENP5,
ENSG00000268975, EXOC3L1, LOC105376314, PARLP2, ITGA6, ICMT, MICOS13, GACAT3, SESN2, PRICKLE1, SAMD8, RNU7-140P, RSPO4, LOC107986453, ENSG00000255921, AP3B1, AL390866.1, RBAK-RBAKDN, MIR548V, ENSG00000239556, USP16, RYK, ENSG00000259717, AP000432.1, FBXL5,
RNU6-1187P, ARL4A, NUP54, TMEM51, ENSG00000263252, U47924.2, ZNF451, ARLN, LOC101927769, BBS9, ZMYM3, SNORD10, AC005332.4, CLDN14-AS1, KANSL3, ENSG00000251038, ITPR1, CPEB1, SLC6A11, ARHGAP4, COL4A1, ENSG00000225762, ENSG00000250339, PRSS41, AC020891.3,
UROC1, MIR325HG, ARFIP1, SEMA6D, TNFRSF11B, TEKT2, ENSG00000226964, RPL31P4, AKAP9, SCEL-AS1, CTBP2, CSNK1G1, RPL32P27, GPR26, ENSG00000235816, AL133467.2, ENSG00000235013, GOLIM4, ZNF888, LINC02454, CD6, UTP4, OR7E91P, RPL7P30, ZMYND11,
PROCR, ADAM32, GABRD, SPATA6L, GSTM1, SNX14, DCTN3, EIF4E2, AC009468.2, TEX10, AC009269.3, CAP1, ENSG00000249212, SLIRP, RNU6-198P, SETD6, ENSG00000244300, COX6CP5, AL161669.3, HADH, OR2J2, ENSG00000279340, H2BC18, SLC39A6, SMAD3,
LRRC58, RALGAPA1P1, MIR3181, CDC42EP4, TRGV7, DRC11, LINC02074, PCDH8, FRS2, ATP6AP2, SCYL1, KPNB1-DT, FIGNL2-DT, LINC01436, TIMM44, ENSG00000258816, DRD1, ENSG00000237782, EPHX1, S100Z, ENSG00000259498, BMAL1, MAP2K5, HMG20B, RNU4-2,
LOC101929577, SLC39A14, LINC01962, SLC25A12, IGLV1-40, ENSG00000277479, KLK7, ADGRL1-AS1, LNX1-AS1, TLK2, CYB561D2, ENSG00000250039, LINC02519, NRP1, RNU6-1105P, AC012615.1, CD164L2, ENSG00000240291, LARP7, PLA2G4F, MRAS, TRMT1, MIR6796, CSPG5, ENSG00000250910,
AC007014.2, ANP32B, ENSG00000187695, EFEMP2, FBXL14, ENSG00000218475, ENSG00000234122, ZDHHC19, PTBP2, AC096649.1, CYP2F1, GCNT1, SETD1B, NAA11, TRBV13, TNFSF12-TNFSF13, WDHD1, ENSG00000230658, MIR4458HG, ENSG00000245468, TRIM54, ENPP6, TMEM92, ENSG00000271002, PDE5A,
COL6A3, MIR1976, EIF3IP2, ENSG00000235420, AL078599.2, TMEM182, ENSG00000274884, UQCC1, ENSG00000213344, SLC23A2, WNT11, RSPH14, AC091917.3, ATRNL1, RNA5SP244, YAP1, L3MBTL3, WHRN, LOC124903037, ENSG00000280152, ENSG00000231665, ENSG00000229782, EFCAB10, RBP4, GTPBP6,
GOLGA7, BST2, NFIX, RNPEP, CACNB1, FAIM, VTRNA1-3, TOPBP1, RPL36P12, LOC105370947, LOC124900181, LINC01779, TRAJ56, ENSG00000237682, ENSG00000226666, TRAV10, AL392083.1, ENSG00000255254, NAA16, ZNF345, AQP3, C20orf144, AC135050.5, ENSG00000243388, VAMP1,
ENSG00000229840, RUFY3, AC025437.5, NUDT19P5, DUOXA2, ENSG00000229182, GINM1, AC129507.3, TFAM, FHIP1A, AC005332.5, CRTC3, ENSG00000205488, HSF5, NEUID, KRT8P37, LINC01011, YWHAQP9, AKT1, MC2R, RNU6-300P, ENSG00000273259, EXD2, ENSG00000249844, CAMK2D,
MTND2P30, ENSG00000272734, IL20, IL22RA1, RN7SL299P, ADGRL4, NPEPPS, HAND2-AS1, THAP1, RPL35AP4, ENSG00000225813, BLOC1S5-TXNDC5, SLCO6A1, NPPB, UBE2U, CDCA4, PCSK7, AC020891.1, PANX1, RMDN1, ENSG00000218180, ENSG00000262352, VPS26B, AC026368.1, GORASP2,
ENSG00000251435, ENSG00000258457, DLGAP4, RNU2-64P, NPL, MX1, HAPLN4, CT66, ENSG00000279212, KRT18P9, TTC41P, THUMPD3, DHX32, ENSG00000265008, ENSG00000199218, ADO, SFT2D3, ENSG00000231392, IKZF1, DHCR7, NDUFB1, SLIRP-OT1, ENSG00000224825, AC012313.9, AMZ2,
ENSG00000201384, ENSG00000232081, RDH16, SSR1, ENSG00000242552, LINC00904, ARL13A, MRFAP1L2, TXNDC9, AC011483.1, MOXD2P, HID1, ENSG00000226803, FAXDC2, ZNF251, CCDC85B, RN7SL176P, ENSG00000271608, ENSG00000213197, AC005277.1, ENSG00000165121, KIF16B, ST7-OT4, PARM1-AS1, OSGEPL1,
MRPS10, ADAM29, CSTPP1, NEK3, ZBTB14, WASH3P, ITPKB, ENSG00000251670, AC140725.1, DVL2, RGL2, AC006003.1, RANBP2, ENSG00000277413, TRBV5-1, ZNF311, C14orf119, TNK2, CLMP, CPNE4, PCDHGA12, CISD2, ENSG00000257720, GLYCTK, ERMAP,
NIPAL1, LINC01609, HABP4, USP49, PRXL2C, MPP1, FLACC1, AC104623.1, STRIP1, SLC18A1, CT62, C12orf75, AL583722.3, DNAJC1, LMX1B-DT, OR51T1, PDLIM1P4, TMEM130, ENSG00000267047, AC093248.1, ENSG00000211513, AC021683.1, PWWP2A, KLHDC2, NRXN2,
MIR4277, SIGLEC17P, DMAC1, ENSG00000267432, ENSG00000279021, SULT1C4, ENSG00000235282, LOC105375610, SLC15A4, ENSG00000230663, AP3S1, PDE7B-AS1, PHF8, ENSG00000236312, TAF4, SCARNA4, CCT8L1P, ENSG00000279660, PALS1, SRF, CD55, NDST1, ENSG00000232096, HAUS5-DT, MRPS21,
PIAS2, TMCC1, ISCA2, ENSG00000230690, DACT1, CSTL1, LINC01629, ENSG00000260608, CCDC34P1, PRAG1, AC103591.3, RBM18, MIR142HG, ENSG00000205100, IGHV4-39, CYP26A1, DUSP26, ZNF566-AS1, ENSG00000249460, ENSG00000267422, C7, ENSG00000237863, AL157709.1, FARSB, GAPDHP56,
TRIM37, PAM, TMEM204, B3GNT3, LNCTAM34A, RNU1-134P, RNU2-17P, GRIA2, RNU6-882P, SLC6A1, ATP6V1B2, AC245884.1, KREMEN1, DTHD1, FAR2P3, ENSG00000237053, ESR2, MIR219A1, ENSG00000239626, ENSG00000229539, MIR200C, KRT18P57, AC016556.1, GABPB1, APBA3,
SH2D5, ENSG00000258653, RMDN3, ITGA2B, RRAGA, DDI2, DCUN1D2, RAB7A, ARL6, BCAT2, ENSG00000221184, LINC00242, LMX1A, ENSG00000226856, ZNF727, DCPS, ARHGEF39, NEK7, TEX38, ENSG00000279414, ENSG00000280186, ENSG00000253563, GPR87, S100A7A, C8orf48,
RPL31P51, ZNF7, ENSG00000256262, BCL2L1-AS1, HBP1, C2orf69P4, PYM1, KIF20A, CDKN1C, ENSG00000259560, INSM2, C2CD4D, ENSG00000231395, ENSG00000145835, KDM4B, ABCE1P1, FMOD, SLC36A2, GCC1, TPRN, KCNK4-CATSPERZ, ENSG00000216519, AC091271.1, NBPF25P, ROGDI,
ENSG00000230478, OFD1P17, LOC124901355, DNAI4, ABCA1, ENSG00000174840, AC087623.2, FKBPL, ENSG00000219190, COL20A1, MIR3163, ENSG00000186047, ADAMTS7P4, TPI1P2, FGD5P1, ASB18, RNA5SP174, ENSG00000280017, SAMD5, DGKI, KIF5B, ENSG00000270330, LOC100132659, AK3P3, SLC16A9,
RNU6-120P, RDH10-AS1, LNCATV, SUGT1P1, KCND2, THRB, ENSG00000257723, APBA2, SNORD59A, FAM88B, ENSG00000264575, ENSG00000234281, CLTA, AC145207.7, NKX6-3, DUSP14, ZNF418, RCAN2-DT, ENTPD3-AS1, SNORD12C, TAS2R1, KLK5, NEUROD4, ENSG00000228327, MIR6830,
PHACTR1, GTSF1L, YBX3, ZNF525, LINC02579, CNN3, AC007540.1, SALL3, GOLGA2P10, HDC, MIR486-2, PRAME, SCHIP1, ZSWIM4, LRRC36, ENSG00000261427, UBE2Q2P1, ENSG00000283057, PKM, TESK2, SLC25A25, MAGED1, BAALC, MRPS23, EVA1CP6,
SLC41A3-AS1, AC002563.1, RNF216, PRICKLE2-AS3, ENSG00000224834, NEK8, MTG2, ENSG00000256826, ENSG00000141028, LINC00570, RN7SL840P, ODAD2, TAMALIN, ENSG00000226875, ENSG00000228175, AC003043.1, YIPF3, ENSG00000271727, AC017083.1, CHGA, ENSG00000235088, SLC39A11, ENSG00000253455, TBX4, AC005726.3,
PKD1P6, MFF-DT, AC114956.1, NDFIP2, ENSG00000213172, RPS20P15, MEG3, CFAP299, DSTYK, BROX, ENSG00000256950, THAP2, TAS1R3, GPM6B, AC009365.4, ENSG00000267280, AC093503.1, ZIK1, ENSG00000237308, ENSG00000159216, OSTM1, PDCD1LG2, CCL18, RN7SL123P, CD47,
LGALS3BP, LINC02194, NRIP3-DT, RNA5SP479, FTOP1, MIR5197, PI4KB, HSD17B7, LAMTOR3, ENSG00000215288, AC112907.3, ENSG00000235285, AC243585.2, SERHL, RPS6KA4, POC1A, SP2, AC004053.1, DAW1, DTX4, RABEPK, AL022323.2, ENSG00000141979, FOXD2-AS1, ENSG00000275609,
PCDHA13, RPS16P8, ITPA, CNRIP1, GRIK3, OR7E130P, RNU6-927P, EGLN1, AMMECR1L, CXCL1, MIR181C, LRRFIP1, MYDGF, ENSG00000248621, RPS15AP28, UGDH, ENSG00000280717, RNVU1-22, GINS2, SLC30A9, LINC00939, AC025165.5, PLD4, MYOM1, MT-RNR2,
PCDHGA1, RPL21P28, KCNF1, LINC01914, SIAH1, MYO15A, ENSG00000279543, GPR12, SEC22A, NCKIPSD, ENSG00000272273, ZDHHC14, AHSG, GTF2IRD2, ENSG00000180867, AOX1, RBM47, BRD3, ENSG00000278883, AF241728.1, UPK2, RNU6-469P, SNORD48, IL6-AS1, RABGGTB,
LOC124901995, MYPN, LOC100421787, ENSG00000256347, VPS54, ATP6V0A4, ARMCX4, ENSG00000272525, NOVA1-DT, SNHG3, ENSG00000268564, NRP2, PDE7A, MIS18BP1, ANKS3, BNC2, ENSG00000238132, CHM, VDAC2P4, AL160313.1, AMD1, LINC00330, ENSG00000254706, LINC00870, DIS3,
AUP1, AC100803.3, TIFA, AC009961.1, CENPCP1, MPI, AL133387.1, AC025165.4, USP47, ELF4, RPS12, LINC02347, ZBED11, PPP2R2A, ATP6V1G2, LOC105375635, ENSG00000223586, RNU6-293P, ENSG00000230564, ZNF503-AS2, CCN6, AL157400.5, STIMATE, MAG, AC068389.1,
CACNG2, DDT, PTGR2, EBNA1BP2, PSMB5, ENSG00000267110, WDR86-AS1, AC004908.2, SNORA70C, CST12P, BNIPL, AL121988.1, EMG1-1, EIF1AX, ZNF581, MIR5191, TREH, ABCA7, STX2, AC132872.1, PRPH, EIF2B4, ENSG00000279942, ENSG00000220370, ANKRD13A,
AC018904.2, ELOVL6, TMX4, ENSG00000260624, TUBG1P, SARS1, BET1, CD2AP, ENSG00000231933, RNASEL, LOC101927377, RN7SL657P, AL512625.2, MRPL38, LAMA2, DPY30, ENSG00000224887, PACRG, RNA5SP260, NHLH1, RAB26, ENSG00000250316, AC010319.5, RNU6-1309P, RNU6-1213P,
MUC1, GIMAP6, PRANCR, FREM1, AC074050.2, HHLA2, RPSAP23, SDHAF2, AC002094.4, MYH7B, XPO6, FAM133B, TFAP4, HIGD1B, TMEM91, H1-9P, ENSG00000279613, LINC02963, NLGN3, TIFAB-AS1, CEBPA, SCAF8, AL049840.5, ERI2, SLAIN2,
CD70, OR9Q1, RPL7AP26, ENSG00000213177, NDUFA5, ACSM3, ATP6V0E2, LINC01370, OGFR, RNU6-1065P, AC073050.1, GNB3, VWA2, TEX264, FMC1-LUC7L2, AC005540.1, RN7SL733P, DHX34, DNPEP-AS1, TENT5C-DT, BCAM, ENSG00000225990, TTYH3, SMARCAD1-DT, UMODL1,
PALD1, CRH, CXXC4-AS1, TBC1D13, FBXW10B, ENSG00000248222, MEMO1, LINC03125, MAPT, AC063944.3, GREP1, TRAPPC13, AL596094.1, ENSG00000230457, ENSG00000251015, ZNF808, AL513164.1, AC067930.1, ENSG00000279964, DNAAF1, KDM2A, YTHDF2, AP006547.1, LINC01703, PKD2,
PCAT7, TRMT2B, ACTN4P1, PLA2G1B, NR1H3, CFAP20DC, RB1CC1, MIR103A2, AF064858.3, AC073657.1, CFAP251, SLC6A3, SLC38A7, USF2, ANKRD13C-DT, PREB, MIR145, PURB, RN7SL431P, LINC01347, METTL26, ENSG00000251298, DEFB1, ENSG00000232273, FMO1,
LOC124905166, ENSG00000259692, ARHGEF2, ARHGAP35, C2CD4C, LRP2BP, ZBTB39, SLC7A5, ALPP, DUTP3, CELSR3, AL353771.1, HK2-DT, FREM3, CFAP20, CNBP, LRRC38, ENSG00000270980, PIP4K2B, FBXL20, LRRC37A16P, RN7SL652P, TUBG1, AP001107.3, CHMP5,
LINC00383, MT1M, CPT2, ATG7, SENP7, RFPL1, CNPY3, GJA5, IP6K3, EXOC7, CASC3, ENSG00000232259, ENSG00000227604, DYNC1H1, RAB39A, ZNF837, COL8A2, ENSG00000259910, ENSG00000272162, TAF1C, AC002401.1, CREB3L4, ENSG00000213355, MIR4262, PIAS1,
MFAP5, GPATCH3, SLC41A3, LGI4, ADAM8, MIR4717, P2RY2, CORO7, ENSG00000236816, RPL21P37, ENSG00000276107, TMEM275, NAA38, CMKLR1, IRGM, HGS, ANGPTL2, ENSG00000228125, AC018511.2, CCSER2, GRAMD1C, CSMD3, CFAP68, TCP1P2, INTS5,
TEN1, TRAV5, LINC02015, SLC36A1, ENSG00000240429, GPR158-AS1, LINC01854, PACS2, AL355075.4, ENSG00000213362, AHSA2P, SNORA80B, LOC390251, CCDC182, NFX1, ENSG00000242097, COPS6, SRSF2, BRWD1, MRPS10P2, IPO8, POU5F1P4, ENSG00000224764, IFITM2, SELENBP1,
DDX17, HARBI1, ENSG00000263293, TMEM9, ENSG00000178631, MIR200A, LINC02043, ENSG00000255515, FUBP3, ENSG00000249514, Telomerase-vert, FAM133GP, SCG5, PHKG1P1, ARB2A, AL356740.3, ENSG00000233010, LCEP4, ENSG00000265690, ENSG00000227938, DSCAML1, CHRM3-AS1, NR4A1, UIMC1, PSMD8,
SPTSSA, AP001062.1, TESK1, AC006511.4, AKAP1, WDR90, LINC01022, ZBTB44-DT, LINC01950, DLC1, INTS6P1, RPS20P17, AL732323.1, AC010145.1, HP, BBS10, AC084036.1, GNRHR, MIR3921, CCDC126, FAM111B, LOC105376654, GABRA5, ANKRD28, GK2,
PLAC9P1, DENND4C, TRUB2, FERRY3, AL035420.2, HS6ST3, GMDS, RNU6-1149P, MAGEB2, PKP4-AS1, KRT19P2, NKAIN2, CILP2, ELOA-AS1, RNF133, AL160408.2, AC090983.1, PCDH12, KDM4A, NT5M, ENSG00000243095, CMKLR2, GGA3, MIR369, ENSG00000253623,
FAH, SLC28A2, WNT3, DMXL2, MICF, ZNHIT2, RP2, MIR4797, PELO-AS1, SUCLG2, AL356966.1, TRIM17, TUBB3, ENSG00000228799, ACE, LCT-AS1, AC139491.3, FAM124B, MEAF6, ABCF1, ENSG00000259678, RNF14P4, TYRP1, LINC01500, AC026803.2,
USP2-AS1, ENSG00000215905, MIR10B, ENSG00000226268, ENSG00000254465, CIAO3, SEC22B, TIMP3, ENSG00000213549, HERC1, AC005332.1, SSBP2, ENSG00000229421, ACY1, ENSG00000230695, GPR37L1, ENSG00000214584, ENSG00000253477, CCDC171, S100PBP, ENSG00000253688, ZFP36L2, ZSCAN29, KIF9, ENSG00000250519,
EFNB2, ENSG00000267797, TRBV10-1, MIR1297, ENSG00000258402, DUOX2, ADIG, AL390786.1, ENSG00000231184, AL158847.1, AC022447.6, AL035250.2, CSKMT, KMT5C, LCMT1, ANAPC16, ENSG00000213028, TSSK3, AC126773.3, TM9SF4, SNORA49, ENSG00000269800, EOGT, CDK4, ENSG00000245694,
OXA1L, HYPK, PPP4R3C, DAZAP1, RAB34, RTL8C, AFTPH, ENSG00000237833, SLC9A2, TBC1D10C, ENSG00000227398, KIAA1958, RN7SL274P, TLK2P1, RBP5, AC010132.4, ZNF214, PRMT9, KPNA6, PACSIN3, GRN, STIM2-AS1, SNORA26, PRP4K, AC090774.2,
C4orf33, LOC105372316, AC004920.1, CLUHP3, ENSG00000256951, ENSG00000237786, UMOD, USP3, ENSG00000225193, MIR4767, CAV1, RPL15, FUNDC1, ALDH4A1, NOC2LP1, MPZL1, VAMP8, PHF23, IFT122, SPTY2D1, LOC100294713, LMNTD2, H4C2, PPP1R26-AS1, AC002428.1,
DNPH1, LINC01511, ENSG00000267506, ENSG00000259781, LINC02056, ENSG00000275146, RORA-AS1, ABCC1, ENSG00000248127, DENND4B, PLXDC2, MAN1B1, DSG2, FAM3A, MIXL1, RPL9P26, ENSG00000267751, LINC02912, PDE4D-AS1, BLOC1S2, ENSG00000283208, ENSG00000255776, KRTAP5-10, SH3BGRL, ENSG00000274562,
ENSG00000263146, CHMP7, SBK3, RNU4-90P, H4C12, ZNF544, MIR6769A, FCHO2, CTNND1, ASB16-AS1, C1orf52, GALNT10, ENSG00000213209, AC034102.6, AC015712.7, KMT2E, AC114489.1, PVT1, UBE3A, RAB6B, ENSG00000263063, MDK, ZNF232-AS1, GGH, P4HB,
PECR, GTF2H2C, TBX6, AC005828.3, COL25A1-DT, ORC2, ENSG00000264914, PTPN9, RFPL2, MEST, PYGB, SLC25A16, IGHV3-23, MIMS1, SMARCA5, DLL1, RNF6, ENSG00000250332, LOC107984399, ENSG00000267436, ATP13A3, RAB3D, MIR193BHG, RN7SL615P, SNF8,
DNAJC8, AL096828.1, SRXN1, MIR4999, AGPAT4, ENSG00000214559, CETN1, FSTL5, HCCS, LOC100506551, KRT18P3, CDK5RAP3, ENSG00000267532, VAV1, ENSG00000233143, PPP1R36, ENSG00000275915, RPS15AP1, ENSG00000214433, DTWD1P1, ENSG00000280226, IDS, ENSG00000256176, ENSG00000267228, ENSG00000268750,
AC079949.2, ENSG00000256417, ENSG00000231726, ENSG00000230037, ZNF557, CCT4, SNRPA1-DT, CDKL3, ENSG00000218868, VPS52, DRD4, TENM3, ENSG00000280144, ENSG00000283403, NPR1, AC006450.1, CBS, ENSG00000252192, PGK1P2, AC015722.2, IGSF9, EPHA10, AL512488.1, ZNF444, TDRG1,
APOC3, GRHPR, INTS2, KLK3, MRS2, ENSG00000213310, AC005609.2, LOC646548, ENSG00000257576, ZNF480, MIR3671, TMPRSS11F, ENSG00000239804, RCC1L, SLC15A3, TWF2-DT, NOS2P4, KLKB1, EIF3E, MKI67, GRIN3B, TCEA3, VPS33B-DT, NCKAP5, ACVR1B,
ZNF709, CFAP97, ENSG00000236190, ENSG00000213946, ENSG00000242791, ENSG00000259347, ENSG00000206144, H2BC12, TECRL, LOC100420066, LOC101928525, GRK3, ENSG00000267480, CTBS, SLC2A12, CPLX2, ENSG00000226229, ACOT2, MIR4508, ZNF182, SPAAR, TMC5, ENSG00000273957, ENSG00000276309, ANKMY1,
ATG2A, TGIF2, MIR2276, AC016257.1, CD24, ENSG00000258754, TTC39B, NYAP2, PLB1, GMEB2, ASCC3, AC023469.1, ST8SIA6, LCORL, SNORD115-36, UQCR11, CCT6A, MIR548O2, TPPP3, CHILL1, RPL28, DGAT2, ENSG00000259054, ENSG00000260148, ENSG00000260900,
ENSG00000233200, ENSG00000268784, PGS1, SMAP1, AC010280.1, SNORD18A, GPR142, AL355001.1, CDK17, KCNQ4, ENSG00000273062, KAT2A, MRPS34, PGM3, AC009779.5, LTAP1, CHD4, CAP2, FAM78B, TRPC6P9, AC017100.1, ENSG00000231100, CD83, TBX10, KCTD5,
AC093334.1, PRR20C, HACL2, NKX6-1, COX8CP1, AL358176.4, PTOV1-AS1, ENSG00000255182, MT1HL1, TMEM233, WNT8A, ENSG00000253945, CTAG2, FOXD4, AC007292.2, C5, SLFN5, ENSG00000245958, SNORD32A, LOC124903420, FLJ33534, ENSG00000276722, DONSON, KIAA1671, LGR4,
ENSG00000239486, TSPO, MAL2, NFE2, NEURL3, PITPNM2, AC008738.2, C22orf39, LOC105374655, ENSG00000227946, LAMB1, CNTNAP3B, ENSG00000242337, POLA2, ENSG00000272146, B4GALT1-AS1, HNRNPK, ZNF225, LINC01614, WFIKKN2, AP002505.1, DMRT3, STK38, GNGT1, RIPOR3,
LYSMD3, AC245052.1, CCDC12, LILRB3, LOC613206, ENSG00000178654, ENSG00000179038, LINC02824, GRHL3, SLC7A4, ENSG00000258680, ENSG00000267418, ENSG00000281899, ERCC1, PLCH2, RPL24P2, FSCN3, GTF2H3, AC009137.1, ENSG00000252230, GREB1, DYDC1, ENSG00000269806, LOC105370921, STX1B,
SRRM4, PIPSL, ENSG00000267986, SLC48A1, TNPO3, TRCR1, GNL3, ENSG00000251627, ENSG00000278952, CNOT12, ENSG00000162685, IGHV1-58, CLK4, ENSG00000259157, PURPL, IFIH1, SLC52A2, AL451069.2, LINC02352, CCDC68, CYP4F2, DCLK1, CCR6, ENSG00000271264, CFAP418-AS1,
GOLGA2, BMP7, SNX22, LINC00856, LOC100422526, LMOD2, BHLHE23, MT-CO2, AP000997.3, ENSG00000261549, ENSG00000254906, ENSG00000268660, SLC46A3, COX6C, PADI1, ARHGAP44-AS1, DDX3Y, SFXN2, CCNY, ENSG00000205361, ENSG00000270654, ENSG00000263307, FLT4, ENSG00000224944, ANAPC1,
ENSG00000279430, ENSG00000278408, C9orf85, NHEG1, RARA-AS1, ERI3-IT1, ELOVL4, SDSL, LINC00667, ENSG00000250329, PPM1E, PLPPR3, AP000781.1, LOC115308161, RNU5A-3P, CORO1B, LOC101928994, CAND1, MIR3065, PARP15, RNF167, AHNAK2, ENSG00000258569, AC016405.2, ENSG00000272384,
FAM225B, LINC02193, AC233728.1, PROSER1, AC131254.2, CCDC74A, MCF2L2P1, PRRC2A, GAS5, MYO1A, POM121L3P, NOP2, C17orf78, IL17D, AC105393.1, ENSG00000257649, ITPR2, ENSG00000186676, KLF10, IDE, ENSG00000261471, CEP63, RNU2-63P, PRCD, AC145207.2,
AP003031.1, CYP4Z1, ENSG00000231878, KIF1B, HOXD3, AC110285.5, SQLE-DT, MTREX, CRYZL2P-SEC16B, RN7SL538P, FO704657.1, LINC01442, FLNC, AL049597.2, EMG1, DDX18, EML1, FOXC1, MON2, ENSG00000240489, ESPN, SYPL1, AC010776.2, ENSG00000215440, HNRNPF,
ENSG00000237193, ENSG00000267360, RNU2-27P, KRABD5, VAV3, WNT16, WRAP73, SVBP, LINC01686, ENSG00000227492, AURKAIP1, USP39, RPL21P89, RNU6-821P, FBXO46, RNU6-600P, ENSG00000257643, AC015912.1, ENSG00000278979, MAFA, LOC105379388, CPSF2, MATCAP1, AC027277.2, TRPC3,
MIR199A2, CARD10, H2AZP5, ATF1, SAV1, RRAGC-DT, RPL29, EMX2, AC092903.2, RHOBTB2-AS1, ENSG00000225046, PRPF38A, FLJ46284, FAM222B, TCF20, AL592431.2, LINC02889, TRAC, ENSG00000115239, AC005912.2, ZFYVE28, DCAF8-DT, RNU6-647P, ENSG00000255292, SEC61G-DT

Factor: MYCN (MYCN proto-oncogene, bHLH transcription factor)
